Organism: Homo sapiens
Source: Enrichr library BioPlex 2017
Set type: proteins that physically interact with the named protein or belong to its complex
Resource: http://bioplex.hms.harvard.edu/

Genes (24):
- CHRNA9 (cholinergic receptor nicotinic alpha 9 subunit)
- CHRND (cholinergic receptor nicotinic delta subunit)
- CNGA3 (cyclic nucleotide gated channel subunit alpha 3)
- ENTREP1 (endosomal transmembrane epsin interactor 1)
- GDPD5 (glycerophosphodiester phosphodiesterase domain containing 5)
- IL17RC (interleukin 17 receptor C)
- KCNA10 (potassium voltage-gated channel subfamily A member 10)
- KCNA5 (potassium voltage-gated channel subfamily A member 5)
- KCNJ6 (potassium inwardly rectifying channel subfamily J member 6)
- KCNS3 (potassium voltage-gated channel modifier subfamily S member 3)
- LRRTM1 (leucine rich repeat transmembrane neuronal 1)
- MRAP2 (melanocortin 2 receptor accessory protein 2)
- PCDHA3 (protocadherin alpha 3)
- PCDHA4 (protocadherin alpha 4)
- PCDHAC1 (protocadherin alpha subfamily C, 1)
- PCDHB11 (protocadherin beta 11)
- PCDHB7 (protocadherin beta 7)
- SLC39A4 (solute carrier family 39 member 4)
- SLC39A8 (solute carrier family 39 member 8)
- SLC4A8 (solute carrier family 4 member 8)
- TEX264 (testis expressed 264, ER-phagy receptor)
- TMEM9B (TMEM9 domain family member B)
- TPM2 (tropomyosin 2)
- ZNRF4 (zinc and ring finger 4)

Gene set: C1orf43
